riboflavin biosynthetic process
Macaca mulatta, Gene Ontology annotations

The chemical reactions and pathways resulting in the formation of riboflavin (vitamin B2), the precursor for the coenzymes flavin mononucleotide (FMN) and flavin adenine dinucleotide (FAD).

Identifier: GO:0009231
Synonyms: riboflavin anabolism; riboflavin biosynthesis; riboflavin formation; riboflavin synthesis; vitamin B2 biosynthesis; vitamin B2 biosynthetic process
Parent terms: is a riboflavin metabolic process; is a water-soluble vitamin biosynthetic process; is a flavin-containing compound biosynthetic process
Aspect: biological process
Evidence codes: IEA electronic annotation

Genes annotated directly (1):
- RFK (riboflavin kinase): involved in, IEA
